Organism: Homo sapiens
Source: Orphanet rare diseases and associated genes

Associated genes (1):
- FOXE3 (forkhead box E3): disease-causing germline mutation(s), PMID:16826526

Disease: Congenital primary aphakia
A rare developmental defect during embryogenesis characterised by an absence of the lens. CPAK can be associated with variable secondary ocular defects.
Identifier: ORPHA:83461
Parent terms: is a Developmental defect of the eye; is a Genetic lens and zonula anomaly; is a Genetic developmental defect of the eye; is a Rare lens disease
